# phosphatidylcholine acyl-chain remodeling

Organism: Xenopus laevis
Source: Gene Ontology annotations
Aspect: biological process
Evidence codes: ISS sequence or structural similarity

Remodeling the acyl chains of phosphatidylcholine, through sequential deacylation and re-acylation reactions, to generate phosphatidylcholine containing different types of fatty acid acyl chains.

Genes annotated directly (1):
- mboat7.L (membrane bound O-acyltransferase domain containing 7 L homeolog): acts upstream of or within, ISS

Identifier: GO:0036151
Synonyms: phosphatidylcholine acyl-chain remodelling
Parent terms: is a phosphatidylcholine metabolic process
